Organism: Homo sapiens
Source: Probes & Drugs

Targets (4):
- CYP17A1 (cytochrome P450 family 17 subfamily A member 1): biochemical pActivity 7.57
- CYP11B2 (cytochrome P450 family 11 subfamily B member 2): biochemical pActivity 7.54; cellular pActivity 7.54
- CYP11B1 (cytochrome P450 family 11 subfamily B member 1): biochemical pActivity 5.57; cellular pActivity 6.11
- CYP3A4 (cytochrome P450 family 3 subfamily A member 4): biochemical pActivity 5.45

Compound: PD180770
